GO term: UDP-galactose transmembrane transport
Species: Arabidopsis thaliana
Database: Gene Ontology annotations
Description: The process in which UDP-galactose is transported across a membrane.
Identifier: GO:0072334
Synonyms: UDP-galactose membrane transport
Parent terms: is a pyrimidine nucleotide-sugar transmembrane transport
Aspect: biological process
Evidence codes: IBA biological aspect of ancestor; IDA direct assay; IEA electronic annotation

Genes annotated directly (7):
- AT1G76670 (Nucleotide-sugar transporter family protein): involved in, IDA PMID:15456736
- UTR2 (UDP-galactose transporter 2): involved in, IDA PMID:15891899
- UTR1 (UDP-galactose transporter 1): involved in, IBA
- NST-K1 (nucleotide sugar transporter-KT 1): involved in, IDA PMID:16831428
- UTr7 (UDP-N-acetylglucosamine (UAA) transporter family): acts upstream of or within, IDA PMID:22933714
- AT1G77610 (EamA-like transporter family protein): involved in, IDA PMID:15456736
- UTR3 (UDP-galactose transporter 3): involved in, IBA

Genes annotated directly: involved in, IEA (5):
- AT1G34020 (Nucleotide-sugar transporter family protein)
- GONST5 (golgi nucleotide sugar transporter 5)
- AT4G09810 (Nucleotide-sugar transporter family protein)
- AT5G42420 (Nucleotide-sugar transporter family protein)
- AT1G21070 (Nucleotide-sugar transporter family protein)
